Transcription factor: GRHL2 (grainyhead like transcription factor 2)
Species: Homo sapiens
Database: ChEA3 tissue library, prostate
Content: genes co-expressed with the factor in samples of this tissue

Co-expressed genes (300):
SHROOM3, NKX3-1, ARHGAP6, ACACA, ARFGEF3, SHROOM2, SPATA13, PASK, PHF8, SPECC1L, SASH1, LRIG1, ERGIC1, MAP7, AKAP1, RAB3D, IQGAP2, SPTBN2, HID1, SPDEF, EHF, HOMER2, UBR5, LIG3, GOLGA2P7,
PLPP1, MYCBP2, GTF3C1, SETD7, TMEM268, TMPRSS2, MCCC1, MAGI1, SLC9A2, STEAP2, MTCL2, GUCY1A1, BCOR, CHD6, TBX3, ARFGAP3, GLB1L2, FAM174B, TBC1D16, SLC35E1, ENDOD1, TTC21B, BDH1, ABHD2, PDIA5,
DOP1B, ARMCX5, PRUNE2, SNX25, OSBPL5, VPS13B, ZNF75D, HSD17B4, SYAP1, SORD, SERINC5, NCOA2, TET3, CABIN1, AMD1, KDM4B, GABRB3, HDLBP, LRBA, ACSL1, SPG11, TUB, RANBP2, NSD1, DCAF6,
IQANK1, SLC26A1, GGT1, AGFG2, HOXB13, SEC16A, IQCE, ATG2B, GOLGB1, SLC7A8, BHLHA15, EHMT1, LIMCH1, EPHX2, SLC37A1, NAAA, PLA2G4F, HPN, ZNF275, SNX19, TBC1D30, ARHGAP28, PHF2P2, ACSL3, SLC2A12,
CANT1, ATOSA, TECPR1, PPP3CA, CFAP69, CNDP2, DLG3, CAB39L, FYRD1, ZNF652, RAPGEF6, TUT7, ARHGEF34P, HMGXB3, SCARB2, FOXA1, KDM3B, TMTC2, TOM1L2, ZZEF1, KMT2C, TRRAP, HIPK2, NPDC1, RABGAP1,
PRRC2B, PLPP6, CDYL2, SYNE4, TEX2, SLC22A23, GHR, SECISBP2L, FBXO25, CDK19, STEAP1, CERS4, ICA1, NCOA1, ECPAS, EPB41L4B, RABEP2, SYNRG, TNFRSF19, TMEM184A, GOLGA3, PRR15L, CCDC88C, POLR3E, DIDO1,
MIOS, C1orf116, CTPS2, EPN2, ZNF880, LONP2, MTMR9, TANC1, SARM1, SPIDR, C9orf152, ZNF682, SAR1B, TRPV6, ANK3, CPT1A, MANSC1, NECAB3, ELOVL7, MCF2L, XPNPEP3, FKBP5, ATP11B, TTC12, CHD3,
OTULINL, ANKHD1-EIF4EBP3, STK39, TBC1D9, MPC2, ATP7B, AKAP8P1, ZBTB42, VPS26B, USP24P1, ARSD, FZD5, TRGC2, GSE1, CBFA2T2, FAN1, WNK2, DMXL1, SLC13A3, TRAPPC11, TRIM24, HIP1, GATA2, PDE9A, ZKSCAN1,
SLC43A1, HERC3, AL354822.1, ADGRV1, ESRP2, CYB561, NUMA1, MBOAT2, HUWE1, ZNF613, COPG1, KIAA1671, ST6GALNAC1, ABCC1, SYT7, ZNF528, CLCN3, UBN2, TBL1XR1, TRIM36, ERBB3, CRACR2B, PI4KA, KB-1396H2.2, SUOX,
SLC25A42, PRR14L, TTC6, VMAC, ALDH6A1, TBC1D9B, OGT, PPFIBP2, CHRNA2, PLXNB3, ACOX1, ZNF440, PPM1H, AMER1, RAI1, TNRC6B, ACSS1, DEPDC5, ZNF189, ZDHHC9, TTC19, ZBTB24, RASEF, NIPAL2, CCDC159,
AZGP1P1, PTK2B, ZNF780B, VIPR1, GARRE1, NDRG3, MAML3, SETD5, RWDD2A, ZNF148, ABAT, UTRN, RP11-712B9.5, KAT6A, FAM53C, HERC1, REPS2, SLC16A6, ZNF606, PCCA, TAOK3, ATP7A, PACSIN2, SUGP2, NEDD4L,
TMEM192, GOLGA2P10, PICK1, ZNF542P, SMS, BDP1, PDZRN3, ZNF320, ELOVL5, NCOR1, AC018442.1, KMT5A, AFF4, PTPRS, KLK2, MTMR3, TMTC4, CORO2A, NDUFS1, ZNF649, ZNF708, KATNIP, MIA3, EPPK1, ZXDC
